# Parp1

Organism: Mus musculus
Source: miEAA, TransmiR Transcription factors precursor

microRNAs (1):
- mmu-mir-101c
